N-FORMYLMETHIONINE
Homo sapiens, DSigDB

Evidence: Therapeutic Target Database

Inhibitor (5):
GCLM, MT-ND1, MT-ND2, MT-ND3, SERPINC1
